Organism: Sus scrofa
Source: Gene Ontology annotations
Aspect: molecular function
Evidence codes: IEA electronic annotation

Genes annotated directly (3):
- NUDT15 (nudix hydrolase 15): enables, IEA
- NUDT18 (nudix hydrolase 18): enables, IEA
- PLPP6: enables, IEA

Further genes annotated to more specific terms (1):
DOLPP1

GO term: isoprenoid diphosphate phosphatase activity
Catalysis of the dephosphorylation of isoprenoid diphosphates.
Identifier: GO:0106405
Parent terms: is a pyrophosphatase activity
Child terms with annotated genes: polyprenyl diphosphate phosphatase activity (1)
